Organism: Homo sapiens
Source: Harmonizome dataset GAD Gene-Disease Associations
Set type: disease
Association: gene-disease associations curated from genetic association studies
Measurement: genetic association by data aggregation from genome-wide association and other genetic association studies

Genes (11):
- TLR5 (toll like receptor 5)
- TLR4 (toll like receptor 4)
- TLR1 (toll like receptor 1)
- MMP7 (matrix metallopeptidase 7)
- TLR8 (toll like receptor 8)
- TLR7 (toll like receptor 7)
- TLR6 (toll like receptor 6)
- TLR10 (toll like receptor 10)
- TLR9 (toll like receptor 9)
- TLR3 (toll like receptor 3)
- TLR2 (toll like receptor 2)

Set: bronchiolitis obliterans
A obstructive lung disease involving obstruction of the bronchioles due to inflammation and fibrosis which occurs as a complication of various lung conditions or physiological insults. (Human Disease Ontology, DOID_2799)
